microRNA set: CACCCUC
Species: Mus musculus
Database: miEAA, miRBase Seed family mature

microRNAs (1):
mmu-miR-7047-3p
